Set: NCIH322
Species: Homo sapiens
Database: Harmonizome dataset CCLE Cell Line Gene Expression Profiles
Set type: cell line
Association: gene-cell line associations by differential expression of gene across cell lines
Measurement: gene expression by microarray

High expression (440):
SCAND1, LINC00309, DPH6, OR5L2, SYT16, LOC100506406, KRTAP4-2, LINC00299, EGFLAM-AS2, C10orf53, SACK1D, OR5AK4P, NOBOX, CRYGB, METTL21EP, LOC286177, ZNF876P, RNASE11, HCRTR1, LINC00687, ASIC5, PHF20, ABCA11P, TSGA13, ANP32CP,
FGF17, ZBTB7C-AS2, STK3, NALCN, LOC100506122, BLOC1S4, CCER1, CEP250, TOP1, LOC1720, ERGIC2, MCHR2, ALG10, VN1R2, NFS1, SLC7A6OS, FEZF2, TYW1, LY6G6E, KNSTRN, TTI1, MEAK7, LOC100505841, PP2D1, LOC100506557,
TRAV25, RFPL1, MST1R, TAS2R40, MRPL52, FLJ35816, TTC27, GMFB, IGHV4-31, TBL2, FAM216B, SLC4A1AP, ADAM29, HTR1B, MYF5, OR7A10, CC2D2A, ERGIC3, ROMO1, IL36A, SERPINA2, PGLYRP3, CYP7B1, YARS2, OR10C1,
TAS2R9, PAXX, CPNE1, TMCO5A, IFNA1, TIPIN, GPN1, ZNF778, EDDM3B, SSMEM1, PFN4, IPO4, OR7A5, PTPMT1, LINC00593, PRDM9, SNORA71B, CYFIP1, ZAR1, TRIP4, BCL2L13, OR10A5, ADRA1A, LOC286083, TMEM131,
PDILT, PIGG, OR10H1, ZNF717, TAF1L, SNORA72, FGF6, CSN1S2AP, ZNF19, USP29, DHX32, BMAL2, PRDM14, ARTN, TIMM9, F9, TUBBP5, STRAP, SACS-AS1, LVRN, LOC100507140, LOC100130264, FAM185A, COG4, TPD52L3,
ADAMTSL3, TEX13A, ICMT-DT, PKP2, CXCR6, LOC151484, GABRG2, SLC10A1, OAT, GTF3C2, TMEM252, PHKB, KIF23, PTCH2, CAPN14, AMELY, TSGA10IP, MARVELD3, C8orf74, PAX5, LCLAT1, HAUS3, SPATA31D1, LOC100129361, FLJ39080,
C11orf65, ADGB, CPXCR1, RALGAPB, GDF3, RNF133, GCFC2, OPRM1, IL2, ADAM7, DEFB127, UBXN2A, NOP14-AS1, PIK3CD-AS1, IRAG1-AS1, FRMD6-AS1, KLHL42, PCDHB11, DHX35, CYP17A1, PRSS55, PRMT5, ERO1A, C15orf32, SEPTIN4,
ADAM6, ZSCAN20, ATRAID, P2RY2, MS4A12, KIR2DL3, SUN1, DRD5, LOC148709, SMIM21, MPV17, LRRC55, STAG3L4, KRTAP3-2, PRSS50, C11orf68, CENPBD1P, FMO9P, TRMT44, VPS4A, LOC100505478, LOC100506558, GFRA4, ANKRD18A, LRAT,
SMYD1, S100G, DNAJC9-AS1, LINC00092, DEF8, ADH4, FSHR, RAB10, WDR73, IL17C, TECRL, IMPG2, AFG3L1P, GGN, SPAG1, FLJ20712, LRRC56, TTC41P, CNIH1, C3orf49, LOC100130964, CSNK1A1P1, PCSK6, EMC9, KARS1,
DLG2, WBP11, CACNA1F, CST13P, PADI4, IGSF11-AS1, SPATA31G1, CATSPERD, MOB3C, KRT32, ZRANB2-AS1, C12orf60, KCNE2, HOXB1, TMPRSS11E, ATMIN, FMO2, LOC100505776, TMEM128, ZBED11, MYOD1, SLC35F6, LOC100506675, TSPEAR, OIP5,
AUP1, SUSD5, MOS, ACTR5, NIP7, MIR9-1HG, D21S2088E, GZMA, DCLRE1A, TULP1, PNO1, GALP, PEX13, RBMY3AP, GYS2, RPN2, CLMB, MANBAL, GJD2, LOC100271832, TMEM184A, ZNF677, G6PC1, SCN10A, DTHD1,
SLCO1B1, LOC100506289, AAGAB, PSD, KERA, ZNF718, NOP10, UPP2, BOD1L1, ZNF721, CLEC4D, LOC284632, ADGRA3, HEXA-AS1, MS4A6E, RPL30, CASQ2, PPP2R2C, MRM2, SLC22A24, LINC00458, CCR5, PCDH11Y, LEKR1, KRT74,
OR10J1, RHOD, TRAV13-2, SDR39U1, OR1A1, LILRB3, PRMT5-AS1, BMP10, KRT25, INSL5, LOC653160, TSACC, DHX15, LINC00550, UNC45B, C11orf42, CA10, GABRA6, GJB3, STX18, SNAPC5, NPY6RP, LOC100630918, ZNF80, GSDMC,
SH2D3A, LINC01465, SLC5A2, MAJIN, PANX3, ZC3H13, ATF7IP, JMJD4, ARRDC1, OCLM, TACR1, LOC441025, TLR6, GML, SPATA8, PDC, LOC647323, FOXP3, XKRX, XGY2, DDX47, EPHX4, OSGIN1, KLHL11, ZFAND2A,
GRPEL1, OPRPN, MRGPRX4, NCAPG, HAPLN2, ALOXE3, FCN2, FBXO39, NUTM1, PPCDC, SPRR2G, BAIAP2L1, CCNYL1, CHRNG, FLII, MTMR2, CLDN9, RPAP1, LYAR, FBXO28, CYP4F2, MBOAT2, IL33R, PACSIN3, MASP2,
SLC6A5, FUT8, NHLRC2, LOC100505851, TRIM78P, CGRRF1, PDX1, HAPLN4, LOC388942, SLC28A1, EPB42, SAPCD2, FAM217A, ZNF35, BMP15, MC5R, RXFP3, PRSS22, HCG9, INSRR, NECTIN1, DNAI2, LOC100289098, PHOX2B, COPB1,
B3GNT3, CSRP3, CCDC91, PWRN1, ZFYVE28, TGM7, PSMA1, EPO, CYP4F11, MIPOL1, LOC100507537, FIGLA, KIAA1755, TIPARP-AS1, CATSPERG, GET4, ZNF205, PGAP6, HCG4B, NTN1, FAM110C, RPTN, TBC1D22A, SLC9A7, MGC2889,
PER3P1, CRYGD, ADAM20, LOC338963, MYL1, SMCO1, ITGAD, SH3GL1, LRRC57, CTSV, KCNIP4, TRBV10-2, INTS13, TDRG1, AGXT2

Low expression (257):
EOLA2, CALCOCO1, ZNHIT1, CD320, TBC1D20, CYB5R1, COX5B, ATP6V1F, LOC100130357, FIS1, ZKSCAN1, NPAP1, ARF5, LOC727944, ZP4, RBM23, SELENOH, LIPI, FAM221B, AANAT, DFFB, MYSM1, PTPRO, MXD3, OGA,
ARMH3, ATP5MF, GDI2, INSYN1, CDC42EP4, KCNC2, MKRN1, ZFP91, LINC00852, MOGAT1, SND1, PNPLA8, GSTP1, TCAM1P, MORN3, SOX12, SMARCA4, ZNF212, OSBP, ARID1B, STMP1, RABAC1, CCDC34, ZNF775, NRAS,
PCDH20, LOC100505878, SAMTOR, CSH1, NDUFB2, FBXL20, POLR2J, DLD, TREX1, NAPB, TMEM120A, HEXD, RFX5, MMP21, BSDC1, EXOC4, OR2C1, HIF1AN, OR51B4, ZBTB22, CLRN3, TNKS, ABCC5, ARPIN, ZNF471,
PMM1, ITLN1, VPS16, IMPDH1, LAMTOR4, UBN2, RBM33, MGC27345, LOC728613, ACLY, DRC9, CALCOCO2, GUCD1, MRPL16, C12orf75, TRDV3, RNF41, COG5, CYP21A2, KIAA0930, HEPH, DPY19L3, FOCAD, FCRL4, SH2B1,
NICN1, TRIM26, PLBD2, KIR3DL1, PNPLA6, ZNF275, MYBPC2, SRGAP3, IDH3B, NDUFA5, NUB1, KCNK4, METTL27, CNOT4, SLC25A14, SRPK2, ZNF277, GHDC, KLF13, KMT2E, TPST2, SLC25A20, CRELD1, CTSF, CCDC28A,
TPSAB1, KMT2C, NDUFA7, CCDC14, ARMC10, YWHAG, GRAMD2A, SAP130, CUL1, INSIG1, ANKMY1, KCNH3, IDI1, KCNA4, SLC35B4, GPR78, ARL16, ABCA4, IVD, ZNF324, PIM2, MRPL43, ACTR1A, PTPRA, SRI,
ZNF282, MOGAT2, TTL, GNB2, HELZ, ZNF75D, BORCS7, RAPGEF4, LUC7L2, PSMB8, LSS, RPL23AP32, CHCHD3, RALA, NLRP2, ZMYM3, CDK5RAP2, LOC283887, ST6GALNAC4, TRIM35, MARCKSL1, WDR37, GRAMD1A, CAPZA2, MLLT6,
FASTKD5, MEPCE, GSX2, FUOM, MAP3K3, SMARCC2, PAFAH1B1, ERGIC1, CLDN15, CDK5, TRAF5, SLC2A5, ANGPTL7, PSMF1, COPS7B, GSTK1, PABIR2, RPL38, BLOC1S2, ERICH1, MLLT3, PEBP1, CASP2, UBE3C, DRICH1,
WBP1L, PLEKHM3, CIMAP1C, BIN3, H2AZ2, NFIC, LENG8, LINC00545, TTTY12, PRXL2B, ERICH4, RD3, IQCF1, CRB1, PFKM, FDFT1, ECHDC1, TSPAN31, ALDH18A1, SP1, SPATC1L, LOC728084, RGS7BP, MNT, FOXE3,
LINC02145, HBP1, TMEM242, NAIF1, MSN, LGALS14, TSTD2, SELENOO, FAM169BP, GTF2I, RILPL2, TBC1D24, LARP4B, DHX40, UBB, RGS22, SNTG1, CSRP1, POP7, UGT2B4, MTMR9, ZNF587, TNPO3, EIF1, MECP2,
FAAP100, NASP, PABPC1L, GTPBP10, KLHDC10, KRT37, PSMA2
